Dengue virus 3 Martinique/1243/1999: curated Gene Ontology annotations
Source: UniProt-GOA
Evidence codes: ISS sequence or structural similarity

symbiont-mediated activation of host autophagy (biological process, GO:0039520)
- pol (Genome polyprotein): involved in, ISS

extracellular region (cellular component, GO:0005576)
- pol: located in, ISS

host cell cytoplasm (cellular component, GO:0030430)
- pol: located in, ISS

host cell endoplasmic reticulum membrane (cellular component, GO:0044167)
- pol: located in, ISS

host cell mitochondrion (cellular component, GO:0033650)
- pol: located in, ISS

host cell nucleus (cellular component, GO:0042025)
- pol: located in, ISS

virion membrane (cellular component, GO:0055036)
- pol: located in, ISS
